Gene group: 2-arachidonoylglycerol hydrolases
Species: Homo sapiens
Database: HGNC gene groups
Description: The endocannabinoid 2-arachidonoylglycerol (2-AG) is a lipid mediator involved in various physiological processes. In response to neural activity, 2-AG is synthesized post-synaptically, then activates pre-synaptic type 1 cannabinoid recep  tors, resulting in transient and long-lasting reduction of neurotransmitter release. The signalling competence of 2-AG is tightly regulated by the balanced action between 'on demand' biosynthesis and degradation. The major enzymatic route for 2-AG inactivation in brain is via hydrolysis; three serine hydrolases (MGLL, BHD6 AND ABHD12) account for approx. 99% of brain 2-AG hydrolase activity. References: PMID:21418147.
Identifier: HGNC group 3503
Parent terms: subgroup of Endocannabinoid hydrolases

Members (3):
- ABHD12 (abhydrolase domain containing 12, lysophospholipase)
- ABHD6 (abhydrolase domain containing 6, acylglycerol lipase)
- MGLL (monoglyceride lipase)
